# negative regulation of pyruvate decarboxylation to acetyl-CoA

Organism: Macaca mulatta
Source: Gene Ontology annotations
Aspect: biological process
Evidence codes: IEA electronic annotation

Any process that stops, prevents or reduces the frequency, rate or extent of the chemical reactions and pathways resulting in the formation of acetyl-CoA from pyruvate. In most organisms, this pathway links glycolysis to the TCA cycle, by a series of three reactions carried out by a multisubunit complex called the 'pyruvate dehydrogenase complex', even though pyruvate dehydrogenase activity describes only one of those reactions.

Genes annotated directly (2):
- SIRT4 (sirtuin 4): involved in, IEA
- PGK1 (phosphoglycerate kinase 1): involved in, IEA

Identifier: GO:0160218
Synonyms: negative regulation of acetyl-CoA biosynthetic process from pyruvate
Parent terms: is a regulation of pyruvate decarboxylation to acetyl-CoA; is a negative regulation of acetyl-CoA biosynthesis
Regulates: negatively regulates pyruvate decarboxylation to acetyl-CoA
